Organism: Homo sapiens
Source: Harmonizome dataset GO Molecular Function Annotations 2025
Set type: molecular function
Association: gene-molecular function associations from curated gene annotations
Measurement: association by literature curation

Genes (10):
- AREG (amphiregulin)
- DRAP1 (DR1 associated protein 1)
- ESR1 (estrogen receptor 1)
- FOXF2 (forkhead box F2)
- GTF2A1 (general transcription factor IIA subunit 1)
- GTF2A2 (general transcription factor IIA subunit 2)
- GTF2F1 (general transcription factor IIF subunit 1)
- TAF1 (TATA-box binding protein associated factor 1)
- TBP (TATA-box binding protein)
- TCF7L2 (transcription factor 7 like 2)

Gene list: RNA polymerase II general transcription initiation factor binding
Link: http://amigo.geneontology.org/amigo/term/GO:0001091
